# ZNF549

Organism: Homo sapiens
Source: Harmonizome dataset JASPAR Predicted Human Transcription Factor Targets 2025
Set type: transcription factor
Association: target gene-transcription factor associations predicted using known transcription factor binding site motifs
Measurement: association by computational motif search

zinc finger protein 549.  (NCBI Entrez Gene Database, 256051)

Genes (2500):
FAM25G, TSPY10, CHD6, EPB41L4B, NPIPA2, ZNF367, UBL4A, REPS1, PLCXD1, BCL11B, SLC25A6, ANKMY1, SPNS1, DOK7, PITPNA, SYT7, LTBP3, FASN, ZNF777, H4C15, MYO1E, NPY4R2, MTCL2, GALNT18, TACR1,
SH3KBP1, ASPNAT, DPEP3, SMIM29, ANGPTL2, USP12, BRD4, BTG3, CNRIP1, SLC12A2, PPP3CA, PRR20E, CCDC71L, RHOD, POLR1D, POU3F1, MIPEP, WNT4, EGFL7, TNIP2, CTU2, TMEM229A, SEC14L2, FEM1C, PABPC1L2B,
PRKCA, C1QL2, BEND7, LOC102724428, EIF4A3, XPO6, GJC2, TLCD4-RWDD3, LY6D, NTN4, PMEPA1, NPIPA6, H2BC4, PEAK3, FAM135B, ABL2, LRIG1, H2AC11, ANKRD44, RPL15, TNFRSF25, SLC6A4, GALNT9, C1QL4, MMP28,
PPP1R9B, PYDC1, ZIC5, OPN1MW3, CCDC85C, GRSF1, SEMA3B, FMNL3, APLN, DSC3, COLEC12, SHE, RARRES2, CHCHD7, CERS1, CDPF1, DPEP2, SERPINE2, GAS1, LMBR1, NCAPH2, EIF4E3, PNCK, ADRA1D, WT1,
GRIK3, GPRIN1, LRP11, MTRR, MPP3, TMEM129, SRMS, PGBD5, NTAN1, B4GAT1, EXOSC6, USP48, POLGARF, ZNF652, FAM89A, WNT3A, MEX3D, BHLHE23, CARD9, NHSL1, ADAMTS8, KRTAP10-11, NDUFAB1, CATSPERZ, KMT5B,
PTPN7, CYP2W1, KCTD8, SNX33, TRIM33, PHC2, LTB4R, CIDEB, MNT, USP24, LATS2, CBLN1, UNC119, ATP5F1D, CNKSR3, RELA, CTBP1, HERC3, SOWAHB, AFF2, SPPL2A, LEFTY2, ANKRD13B, ALX4, TMEM11,
SUMO2, LZTS1, NPPC, ATP2B4, ST8SIA6, SLC41A2, MNX1, IQSEC1, NOL4L, SLC22A23, LIN9, PLPP4, NPIPA8, WFIKKN1, C1QTNF5, FAM171A1, ARL8A, UNC13D, PPP2R3B, PLAG1, ATP8B1, UBE2N, HAUS7, C1QL1, MIB1,
HS6ST1, AMFR, NR0B1, CLSTN1, SLC25A37, IRS2, RNF166, MCTP1, GAREM1, CFAP90, KCNG3, LY75-CD302, COPZ2, BCKDK, DMTN, ZDHHC11B, MYO5A, JUND, F8A3, DENND1B, EPPK1, BICD2, MADCAM1, PANX2, RGPD2,
BEX2, STK39, CSNK2A2, RNF130, METRN, SLIT3, CORIN, QRFP, ALK, CENPX, FXYD6-FXYD2, NHLH1, CSNK1D, TMEM54, APOBEC3B, PDE2A, UCMA, TENT4A, TEKT4, PHGDH, SLC4A10, CELSR3, GDNF, TTC13, ARV1,
GRIK4, ARFGAP1, KCNQ4, SLC7A10, PCBP1, H3C7, ARVCF, ANKRD28, DGKI, PAWR, CDH2, GPR137, DCXR, CGB1, NOTCH2NLB, COL11A2, SPPL3, PLXND1, CACNA2D3, FGFR3, APBA1, USP25, SYDE2, PROKR1, SYCP2,
HAGH, SLC35G5, ZFYVE21, RASGRP2, FA2H, CRMP1, RILPL2, ZCCHC24, SFTPA2, BRD1, MARCKSL1, IDH2, CCDC122, ATP9A, PHLDA3, ULK2, DUSP6, GDF7, FAM174C, PXDN, NR2F6, SOS2, MAFB, DNASE1L2, PRKAR1B,
KCNMA1, HNRNPU, UNC5A, ARL4C, KRTAP5-11, CHTF18, UQCC5, TGFBRAP1, NCAPD3, TEX38, GAS6, MAP6D1, COMMD3-BMI1, MIA3, CXADR, EMILIN3, ST20-MTHFS, PLEKHH1, ABHD3, UBE2S, INO80D, PURB, SLC38A2, CCDC40, KLHL21,
MACROH2A1, TNFRSF14, EEF1D, TYSND1, ARHGAP21, DDHD1, ZFTA, DNMT3A, ADCY9, POU6F1, CRTAC1, OTUD4, SDC3, BNC1, SPAM1, RSAD2, ABR, CDC42BPB, ECHS1, NTMT1, ANKRD34B, CNIH3, TYW5, DGCR6L, MRPL14,
NT5DC3, CRYGN, EEF1AKMT4-ECE2, SCRT1, MRPL30, SNAPC4, FBXO32, CHRND, MSANTD2, ATP4B, DMPK, HCN1, ANKRD40, PSIP1, PRB2, DSTYK, MAD2L2, ADORA2B, CYP4F2, GTPBP6, MRC2, EIF4EBP3, ELL, CPZ, TSTD1,
ADCY8, ICMT, RAET1G, TEF, HNRNPC, HNF4G, SHISA6, WASHC1, SLC22A17, CELF3, MAP1LC3B, BGLAP, LHX3, RNF224, FBXW5, DCAF5, SLC38A1, LMX1A, CAPRIN2, IL15RA, ARL17B, RYK, SCAF1, PIGZ, RNF103-CHMP3,
FAHD1, TDRD10, ZNF804B, SLC2A13, MANSC4, ADGRA1, FBXL13, POPDC1, PERM1, CADPS2, LRP8, ADIRF, CDYL2, FGF20, INSYN2A, VGLL3, ANKLE2, NANOS3, SEPHS1, CEBPD, SCGB1D1, MYO18A, SLC35E1, RGS12, ACTR1B,
GRIN2C, COPRS, C1QTNF12, NTHL1, SDC1, LONP1, ENO1, NALCN, ENTREP2, PKMYT1, ACE, KIAA1614, TMEM25, ANO9, HELZ, SHB, SLC26A1, POTEF, HHEX, GPR153, TMEM201, PRDM4, ANKRD16, RPRML, CRB2,
NETO2, RPS6KA4, GOLGA8A, NUTM2E, NAP1L4, LRRC4, XPNPEP1, ARHGAP45, ADGRA3, ADI1, RAP1GDS1, TMEM229B, SLC4A11, FAM120B, PIP5K1C, ELOB, CERS6, PIK3R5, PRKCSH, XYLT1, NHEJ1, CSNK1G2, MAN1A1, PAIP1, ANKRD13D,
CCNQ, MKRN1, CD99, GRAMD2A, SPDYE10, ARHGAP20, CLDN3, ELL2, ANKRD63, DGKD, HYCC1, MGAT4B, CASKIN1, CHD7, PPAN-P2RY11, H3C13, KLF10, SLC25A23, SLC9A7, FLT1, NGF, ABCA2, ANKS6, ZNF787, FBXW11,
SCO2, PWWP2B, RCOR1, SHC2, RORA, IRX3, FBH1, ATP2B1, PSMG2, SPIRE1, RPUSD1, ZNF746, HNRNPD, SLC25A4, SELENON, KCNA7, FOXL2NB, RIMBP3C, DLG5, WIPF1, LIMD2, TMEM158, CCZ1B, DNAJC1, PIEZO1,
BRF1, RSF1, LMF1, GRK1, IQSEC2, TMEM271, FBN1, PRICKLE1, RAB3B, POC1B-GALNT4, SCYGR5, ASTL, FRMPD3, SLC47A1, CPNE2, PPM1F, GNG13, ZNF395, TMC6, ADCK2, FBXL15, UBE2Q1, NPIPA3, DDX41, NPPB,
KRT17, AJM1, EGR3, ACSS1, KDF1, GLT8D1, ZNF77, DNAJB1, ITGA8, OTOS, LGALS9C, ERAS, KLRG2, ARHGAP17, FANCC, TMEM120A, NPFFR1, ARC, MICALL2, SH3RF1, TIRAP, PCYOX1L, MAOB, AGRN, HAGHL,
PTF1A, EPHB2, ANKH, HDDC2, TRIM7, DENND4B, NKAIN4, MRGPRF, ANK1, ZNF563, MAP6, CHST13, MOXD1, CHST3, METAP2, ETF1, ANAPC2, RCAN2, TANGO2, EMP2, NKAIN2, EVPLL, PCDH11X, PCDH11Y, MCC,
CAPN5, DNAJC5, IGFBP7, IPMK, AP3B2, SEMA3F, AKR1D1, DDTL, CPXM1, EXOC3L4, C8G, OTOP1, BIRC7, XKR4, ECE1, SFTPC, RGMA, KDELR2, PAEP, ELAPOR2, SYVN1, DCHS2, IGFALS, QTMAN, WDR53,
ZFR2, MASP2, BAIAP2, SAP130, TRIM52, SLC2A4RG, PPP6R2, IHH, NPHP4, TMUB1, CLCN7, CSRNP2, DENND1A, ZNF592, SDF2L1, EID2, RBBP8NL, RIN1, H2AC19, NCAM2, BIK, MCFD2, NPLOC4, MAP3K10, FBXO30,
CDCA8, GSPT1, TUBGCP3, KNDC1, FDFT1, SAP30L, CHKA, KCNK9, TIMCC, ADCY5, ZNRF1, AQP5, ERFE, CD248, UGP2, KATNAL2, ZCCHC12, CBX4, CYB5R3, ZNF697, FUCA1, HOXA4, TUBB4B, KIF3A, ZCCHC14,
S100A9, A4GALT, CITED4, GPCPD1, XRCC3, SLC22A31, CGREF1, FGF18, SUPT20HL2, KRTAP5-7, CPNE1, ACTL9, SACK1G, CGB8, PLEC, ELOVL1, SEPTIN1, GALP, NTSR1, CKS2, DOCK9, MOGS, PRSS12, LRRC8D, FN3K,
MDK, SGO2, PRKCE, GAS7, CCDC6, SELENOO, TTLL11, PARD3, SLC7A14, LINC02762, SMIM10L2B, CCDC69, ST6GAL2, MYMK, XBP1, LMF2, GAS2L2, CDKN1C, SKIL, ZFTRAF1, LSM14B, REEP1, SALL3, MAP3K9, LNX2,
ZC3H12C, PTGR3, NUP210, CDK4, ETNK2, ASPH, TCF24, IRX4, ECPAS, HTR1D, FBXL3, KCNQ3, SCUBE1, MEF2A, NFAM1, GNAZ, C2CD2, MROH6, ENDOV, SKIDA1, HCN4, KANK2, ASB13, EEA1, CCDC88B,
HECTD3, NBPF10, ZNF335, ERLN, IDH3G, VPS54, KCTD1, FGFR1, MYCL, ZDHHC14, BTBD1, EPS15L1, TMEM86B, MMP17, ARHGAP39, DOCK5, RGS7, RNF157, NFKBIA, FSTL1, NOD1, DEAF1, PDIA4, CASTOR2, KLF14,
HOXD9, ACSL6, GAB3, FOXD1, INSR, PDZD4, EPB41L2, ZNF503, SLC25A30, ZNF704, DNER, JAG2, ANP32B, GALE, RNASE3, TMEM132B, CPSF7, MXD4, AHNAK2, LGR4, RAPGEF5, HRH3, MACROD1, STUB1, SLC22A11,
HACD2, LRRC26, KIF13A, LHX6, LMNB2, USF2, CRLF1, TMEM59L, HS3ST6, FCHSD2, TMEM132D, ZNF236, TMEM179B, ZMYM5, LINGO1, FBXO33, FOXL2, LYSMD4, ZNF319, TRAM1, PHACTR3, NAPRT, PDF, YBX2, NUDT3,
SLC24A3, GPR39, ALDH2, CLEC14A, KMT2C, GSR, RIMBP3, SFRP5, CEP104, TERT, NFYB, SCNN1A, WHRN, SOX1, MBOAT2, PPP1R13B, SLC39A13-AS1, MAFA, IL11, RC3H1, EZH2, SKI, TRPC3, HDGFL3, SOX8,
SYNE1, GRB10, UBE2G1, FBXL16, INSYN1, PGAM4, PDS5A, ROGDI, PDIA2, PCNT, CKB, RILPL1, KLF16, CAMSAP1, CSTB, LONRF1, PHF2, PARP12, CT45A8, RAP2A, STRA6, RHBDL2, SLC6A19, ALPP, GGT5,
PHYHIP, CORO6, IGF2, PYGM, PTGDS, ABI3, ARF3, MOCOS, LCN10, SPIN2B, AVPR2, TMPRSS4, CCDC106, MARCHF4, PTPN18, TAS1R3, FAM78B, SEMA3D, KRT6B, KRT6C, NHERF1, EIF2AK2, FBLL1, NLRP3, PRX,
FZD9, FUOM, MAMDC4, GUCY1A2, SIGIRR, TRERF1, ZNF83, TCIRG1, TWIST1, CNOT7, CADPS, KRT9, SERPINA1, TSSC4, PEDS1, KRT76, TBC1D3I, PLXNB3, OSGIN1, TUSC1, TRPM1, SFRP1, SELENOS, BOLA2B, LRRC37A3,
PLA2G4D, SH2B2, CROCC2, GATD1, RNF223, SCARF1, CYS1, PDIA5, RASSF2, RANBP9, TGM1, TRADD, WNT11, PFKFB4, ADAMTS16, LHX4, AK1, LIME1, SBK1, PRXL2B, RIMS3, CDKN2A, GPR179, SHD, UBE2M,
METRNL, EPX, FAM236C, NLN, CEP164, NKX6-1, CNGB1, DGKE, RUFY2, MTA3, NLRP2B, TUBA1B, SLURP1, DTNBP1, ADD2, KIF3C, MEOX1, PCBD1, OCIAD2, GFOD1, POLE2, DACT2, PYCR3, JRK, IRX6,
GPC1, FOXF1, PKP2, FOXS1, POLK, DALRD3, ANXA8L1, SNRPD2, MMEL1, RFLNA, NADK2, MYH9, FBXW4, DRD4, ADGRL1, MED26, KLF2, SERP2, SMAD9, SMARCD2, CHRFAM7A, ZNF443, BACE1, OTOF, PTPRCAP,
ZNF799, SH3PXD2A, PITX1, FAM246A, LNP1, TOMM70, PTPRT, MAPDA, NPPA, MYEOV, MEMO1, FBLN2, MRPL23, MPP2, KCNJ4, EPS15, HES6, AKR7A3, PTGER4, NHLRC1, MARCHF1, COPS3, DUSP4, NCOA3, JMJD8,
RAPSN, PIKFYVE, GOLT1A, MED15, RTP3, ADGRG2, PRKAA1, HMGA1, ADAMTSL5, PITPNM2, MRGPRX3, ARFRP1, PCOLCE2, TUBB2A, MMRN2, TNNI2, LGI3, NDUFA10, DPM1, BOD1, PLCB2, HMX1, RSPH3, BRCC3, OTOA,
RTL6, RNF126, PXMP2, RBMY1D, DCP1B, MMP11, DDX55, EHD4, MFSD12, DGKG, RGS8, EBPL, RHBDL1, GPR25, SFTPD, TCEA2, SEPTIN9, SLC5A1, COASY, TNFRSF4, KCTD12, HEATR5A, NDUFB10, DYSF, NPHP3,
GRM8, TSPY2, EBF4, NEUROG2, ATP2A3, FAM81A, NCBP2AS2, WDFY1, GABBR2, LRP2, DACT3, RAB6A, KSR1, FGF11, STK24, ACIN1, SPNS3, CDAN1, FBXL8, DOCK11, KLK6, PAXIP1, DPY19L2, MYL9, SHOX,
RPS6KA5, LENG9, TP53RK, JMJD1C, RELB, ENOPH1, RSPO4, MORF4L1, CACNA2D2, SLC12A8, UBTD2, CD8B2, WEE1, RFNG, CHSY1, CD47, PROC, PLIN5, STAC2, SEPTIN11, ARPC4-TTLL3, RCAN1, KCNH8, GSE1, ATP5PD,
AIRIM, LCMT2, LRRC45, LAMA1, PRAM1, RIPK2, MANF, MAP2K3, POLD2, TWF1, ADCY6, ABHD16B, CCNI, VWCE, ZSCAN29, SSC5D, FZD10, ZNF32, CHST14, ZIM2, PEG3, ING3, RASGEF1C, COXFA4L2, SCRIB,
OXER1, SEPSECS, SHC3, INPP5E, SAMD11, TP53INP1, EPHA6, JAZF1, SPMIP5, EFR3A, PIP4K2A, SAMD1, NKX3-1, FLOT2, TTLL10, GNG12, ETFA, NID1, PRSS8, DPYS, LSMEM2, DNPEP, DTD1, SLC30A2, IL1RN,
ATE1, TBC1D20, TET3, PCDH10, CGB3, CYB561, S100P, PGP, RAB4B, UXS1, STX2, ILKAP, TMEM121B, CENPV, FAM222A, CIAO3, CHSY3, DHDDS, TMEM276, SIX2, VASN, MINDY4, AK5, CORO2A, B4GALNT4,
ADAMTS7, GBGT1, LCAT, CEBPA, STAT5B, TM9SF1, CMTM4, PRDM15, SMARCC1, VWA7, COA8, MMP23B, SLC52A2, LRCOL1, CATSPERQ, BRSK2, LRRC14B, TNFRSF1A, HELZ2, NDN, ARGLU1, ANKRD60, SLC32A1, PAQR7, NRROS,
PIGX, GABARAPL2, PCDHA4, E2F3, LMX1B, IFRD2, KLHL42, RSAD1, ERO1B, HERC4, LDB2, DIP2C, VTCN1, CHADL, BAZ1A, DND1, CXCL16, KLF13, KANK4, HMCN1, SDHAF2, MYO5C, ZFAND4, DONSON, ZP4,
USF3, ZNF70, TENT5C, B4GALT1, ACTN3, CHPF, SSBP2, SLC7A1, ESYT2, MYO5B, PDZRN3, DHX29, MTREX, AQP12B, IER5L, PTPN9, MAT2A, ACAP3, NXN, FSTL3, SMYD3, SHISA2, EIF4G2, NOM1, TBPL2,
ITPK1, SHISA8, EXOC5, DCTD, BCL9L, HDAC10, MAN1B1, FNDC4, ADAM10, MMAB, CNN3, RRAGA, PPP1R35, HOMER3, METTL27, SORBS1, GAMT, TMEM178B, STARD13, RNF187, EPB41L3, GCH1, TENT5B, EPHA5, EN1,
UPK2, HECTD4, CREB3L4, EEIG1, CHN1, SGMS1, PAQR9, PEMT, FAM131B, GABPB1, AMH, ARRB1, GOLPH3, SPOCK2, TOX4, NPTXR, IRF2BP1, RNF212, FAM78A, ACAN, GATA5, TBC1D9B, KPNA1, VPS9D1, DCUN1D2,
SLC9D1, NPHS1, PPIL6, IFFO2, ARHGAP32, CCDC93, RBMS1, SLC45A3, LGI2, SLC20A2, FAM171A2, MORN1, TACSTD2, SCLY, DIRAS1, NXPH4, CDC34, MLXIPL, BAD, CENPT, GRB2, FLII, TNFSF4, NOC2L, GDPD5,
RRBP1, FBXW7, RRAGC, PEAK1, GRIFIN, TELO2, CCDC33, TVP23C-CDRT4, PXDC1, FAM169A, MFSD6L, NDRG2, AAMDC, TMEM187, DNASE1L1, MCOLN3, TANC1, COMMD7, KIAA2013, RGPD6, SLC46A3, ANKRD50, RASGEF1A, ACOT7, PARD6G,
TSPAN31, TIMM13, ISM1, CLBA1, PFKFB3, SURF4, POC1B, AXIN2, BATF3, SLC25A40, RAPGEF1, HOOK3, ANKRD18B, PTTG1IP, TMEM52, PPM1K, GRID1, R3HDM2, TNNI3, CREBBP, ZNF768, AKAP8, CTXN1, DMRTC1, HCN2,
SBSN, DIAPH1, KIRREL2, CALML5, GKN1, MIXL1, PCOLCE, GFUS, SLC15A3, DMKN, TSKS, TNFAIP2, CCDC158, GLP2R, CARS1, WDR38, KRTAP9-9, MAIP1, RABL2B, KRTAP9-2, PIDD1, HIBADH, CACNG1, OGA, CDK5R2,
TM7SF2, ESRRG, PDZK1, ALDH3A1, GALNT6, SPTB, KCTD14, UPK3A, SLC19A1, HPN, MAP3K5, SLC7A11, PANK1, SHARPIN, CTAG1B, CCL1, TCF19, TM4SF19, KLHL35, IRAK2, DNAAF3, ACKR2, LOC107987479, RARRES1, PTPRN,
TBC1D3G, DUT-AS1, AKR7L, TUT4, ZNF16, SMIM1, CYP2A13, SLCO6A1, VMA21, MESP1, PCED1A, SRPK3, ONECUT2, CST7, SLC35B2, CD80, ITPRIP, KRT6A, SVIL, KRT72, NECAB3, OR6B3, PRPH2, TRABD, SOCS1,
CREB3L2, DDX6, OBSCN, NSMAF, SPEGNB, AGAP5, MFAP2, OLIG3, TSPAN32, PGM2L1, KCNIP2, TWF2, TNFRSF11A, RPN1, LRIG3, TBC1D3L, ZNF260, CCL2, BNC2, S1PR3, IL16, BLTP1, SYT13, KCNH1, HACE1,
PGLYRP1, IL3, HOXA11, MYCBP2, NOVA1, CHRNA5, FOXJ1, LIMS2, ITGB8, SCFD2, CERS4, LRCH2, ART3, THPO, SPOCD1, CIMAP1C, MISP3, PRNP, UQCC2, SPG7, TMEFF2, PRKCD, RAB11FIP5, F2RL3, ZNF653,
USP51, MROH1, SLC25A2, WAS, PHF21B, ANKRD11, KRT14, SSH1, FYCO1, ADAMTS5, SSNA1, BOK, TAF4, CXCL14, ZNF670, ADAMTS20, PLIN4, APCDD1, VPS16, EHMT2, EZR, MYBPHL, NCOA2, PPM1J, ZNF180,
GPRIN3, DHX33, HTRA3, CREG2, MAPK10, CLMP, ZNF823, HIBCH, GNAQ, APOA5, NPY1R, TSR3, GNPTG, SRRM2, SPON2, JAG1, HDAC9, TEX9, CHRDL2, RASGEF1B, KRT74, ATL2, ARHGAP9, HS1BP3, LYNX1,
THOC6, KCNJ5, EPHA2, VAV2, ZBTB34, CEP112, LMTK2, LGR5, PI4KB, BORCS6, PARP3, RBM24, B3GNT9, BAZ1B, PBRM1, BTBD6, KRTCAP3, CALB2, NTN3, ZC3H7A, KCTD10, UBE3B, NKX2-4, FBRSL1, KCNA1,
ALS2CL, ASXL2, CYBA, RGPD8, DHX58, PPM1H, LRRC47, MAP3K15, TPGS1, DNAH1, KIAA1671, L3MBTL4, TEX30, SEC14L4, SRXN1, TSPY8, TSPY4, TSPY9, SAMD5, TBX4, TTC34, GTPBP10, TMTC4, SLC66A1, GNA11,
CLDN5, TSPYL5, RAB4A-AS1, P2RX5, RHBG, CTAGE8, PDLIM7, ARHGAP6, LCN6, DPYSL4, CIMAP3, DMRTA1, NCBP2, HSF4, PANO1, PLCB3, ESPNL, HSPD1, RBL1, TXNDC16, ARHGAP35, SEMA4D, LCE3A, COL9A3, TMEM132A,
STMN1, LEPROT, HNRNPDL, TSHZ3, PIEZO2, C1QTNF1, REXO1, ASIC4, SSX2IP, SHROOM1, MTM1, MXD3, PRIMA1, KLHL11, COL4A1, RIPK4, TPGS2, LRP3, CHRM4, B3GALT1, GDI1, UGCG, KRT32, PPHLN1, PICALM,
FAM50A, HECA, EVA1B, OBSL1, CCSAP, NCBP3, KCNN3, ITGA2, ANXA11, SRD5A2, LNX1, PPIC, HAPLN3, RASD1, ACOT12, CPLX1, GPT, MAP4, CUX1, LETM1, RAB40B, RAB33A, SLC35G4, VWF, CABP1,
FOXE1, ZBTB46, STRN3, CFAP92, FOXA2, ALYREF, KDM7A, CBFA2T3, FAM181B, OPRK1, VASH2, SNX25, FGFR2, GRID2, CYP27C1, EPHA4, SMAD2, MEF2D, PAX8, TEDC2, SHOX2, TRPT1, RBM38, PWWP2A, PODXL2,
XKR6, CDH22, MRPL13, SYNJ1, FXR2, SLC16A14, RTN4RL1, RIMKLA, FGFBP3, ELOVL4, UBALD1, AK8, BLMH, LLGL1, TMBIM6, KMT2D, CDA, TRIM3, VWA5B1, SYNC, UGDH, FAM193A, PRRT4, C2CD4B, CSAD,
ZNF740, RNF39, RNASEH2C, HNRNPA1, CBX5, TGFA, ANPEP, PDE10A, PACS2, SNTA1, MICAL3, SOX3, MFSD6, CARS2, CHCHD10, PRSS56, TRIM62, CDX2, PEX10, SH3RF3, KRT75, SOWAHC, TUBA1A, MAGEC1, TAPT1,
ZIC2, RTN1, ACKR4, NKX1-1, TKT, TMSB15C, MAN2C1, BLACAT1, FBXL14, IRS1, VSIR, GPR137B, GPR12, BACH2, POTEJ, RERE, KAT2A, UBE2L3, FAM117B, SORT1, IGDCC3, TBX21, FAR2, THSD7A, POTEM,
GGTLC3, SNRPD3, GUCD1, BGN, WDR12, ZNF33B, WIPI1, CYP2A7, SQSTM1, MED4, PRTG, A3GALT2, HHATL, PIK3CB, RD3, CLASP2, NPAS2, CACNA1H, KPNA3, GJB4, SOBP, ALG1, RBBP7, LPAR1, ABCF2,
H2BC6, SPRY4, MEIG1, DCLRE1C, NRARP, SLC39A4, SOX18, TMEM151A, NSMCE4A, BSN, WDFY3, COL9A2, MYO6, TSPAN5, PCYT2, RNASE12, KCNQ2, DDN, LRRC34, USP32, FLT4, SURF1, SURF2, SLC47A2, HNF1A,
SLC45A2, PTPMT1, TRDMT1, ZC3H7B, AP3D1, RHOT2, TESK1, POLR2E, TMEM150C, WDR27, NSUN2, TMEM200B, MAP4K3, DNAAF5, ADAMTS15, KMT2B, PHF12, LRR1, THNSL2, VCF2, VPS26C, ZNF605, CHFR, GNB3, CIMIP2A,
TMED7-TICAM2, DAAM2-AS1, FAM110A, ABO, CLTB, CHORDC1, HOXB4, KRT19, ICOSLG, SLC22A15, ZNF860, DUSP28, XPNPEP3, PVALEF, BMP1, SLC9A3, SALL1, CDC42EP4, MEOX2, ITGB1, CHMP1A, SPATA33, CAPN7, SCAF11, CCDC9B,
VPS26B, NTF4, ZNF280C, TLN1, REEP5, PTPRS, C3, STAT1, PEBP4, ZNF362, SLC35D3, S1PR5, BAIAP2L2, VPS18, DRC11L, SLC35D1, MSRB1, DUS1L, PPP2R2D, HNRNPA2B1, ANKRD10, ZDHHC24, RPS2, ADNP2, GIGYF1,
CFAP99, RFFL, C1QTNF8, CABLES2, GPR158, NATD1, LRRC14, RECQL4, ENHO, TACR3, ABLIM1, PURG, WRN, ELF2, TMEM278, YBX1, GTPBP4, ZNF337, CPEB1, SLC43A2, AMMECR1L, GLDN, CPNE7, WIZ, PHYKPL,
HUNK, NBPF11, NKX2-5, MYL10, ECI1, AKAP7, MERTK, MYO15A, ISM2, FERMT1, AHCYL1, GPSM1, BEND4, DUSP16, PTGES2, KIAA0825, ABTB2, SAXO1, TAMALIN, ITSN2, GTF2IRD2B, GSDMD, IGSF9B, INTS6, CNIH1,
PPP1R14B, DUSP7, PYGO1, TESC, KRT5, HSD17B4, PPIF, SLC7A5, ZPR1, GAL3ST3, ZBTB47, KCNE5, HTR6, B3GALNT1, MTA1, ABLIM2, MAP7, ARNT2, ZNF511-PRAP1, RGS17, GLDC, CCNL2, SLC66A2, HIPK2, AGTPBP1,
ANXA7, MKX, HR, ATAD3A, GK5, DECR2, MAEL, RNF167, MRPL40, RPS29, PLK3, ZNF296, HHIP, ADAMTS2, ARFGAP3, ABCB10, EIF2AK4, ELOVL7, MAPK9, ZNF511, PAX9, ALKBH2, NUDT18, MAN1C1, ZBTB11,
CHST1, ZNF783, NKX1-2, LBX1, METTL5, UBR5, REV1, SGTB, ARSA, CTNS, GOLGA8M, QSOX2, CAVIN3, SSTR3, USP42, GSAP, FOXI3, LRATD1, CDKN2B, STX18, MDGA1, CLN8, DDIT4, ELAVL1, DNAJC21,
ADRA2C, SAPCD2, SH3GLB2, OSBPL1A, FOXJ3, KLHL17, TRIM35, SH3BGRL3, KLF6, TCFL5, SLC39A3, DST, BEND6, CATSPER4, RUNX1T1, CHD1, NDUFS8, MELTF, MCIDAS, LRRC8B, SMG1, CTNND2, EGR1, DCUN1D4, MISP,
SENP1, HS3ST5, GAREM2, FRMD4B, ADGRG1, HDAC4, SPATA25, MYO9A, VPS37C, PRDX5, SLC16A2, CYB5A, KIF17, ADPRS, RCE1, HMGN1, GPNMB, BTG1, RRP12, SSTR5, TEX13C, AIFM3, FBXO36, FNDC11, LHB,
ADAP1, DENND6A, ANKRD52, CCDC88A, SPAG9, TOP3B, GCLM, RNF170, SMARCA1, LRRC38, CKAP5, LIF, DENND5B, GLIS1, IQANK1, ATP8A1, ARFGEF1, RRP1B, HSPG2, ARFGEF3, DBF4, KCNB2, TMEM65, EXD3, NOXA1,
PGGHG, DENND5A, OPN1LW, INCA1, BRD3, NRCAM, PHIP, TLE3, ST8SIA2, FNIP2, FBXO5, CACNA2D1, GIT1, PPP2CA, MAFG, PHF10, JOSD1, TFCP2L1, USP28, APOLD1, SLC1A2, CDKN2D, SCAF4, ASAP2, DGCR2,
CDC25C, TPST1, ABHD12, PPP1R26, SYPL1, NOXO1, VCP, LRTM2, ABRA, FSCN2, MOG, KRTAP4-9, STH, TBX10, FAM9C, ASPG, SLF2, CD5, P4HA1, PLEKHA6, FOXQ1, WNT1, SPOUT1, ARHGAP23, ATP8B4,
PDE5A, GALNTL6, ELOA2, ITIH3, GSG1L2, HTRA4, CCDC188, PPP1R3F, MAP3K12, RNF186, TMEM41B, SIX6, STC1, TSPYL4, CNPPD1, CSGALNACT1, KRTAP9-4, RHOXF2B, ATOH8, LIPT2-AS1, SEMA4A, DOK4, NRG2, UPB1, STRBP,
BMAL2, GDPD3, COL16A1, LRRC23, CCL15, CACUL1, PITPNM1, LCN8, RFPL3, GPR68, FGFRL1, ATP13A1, PTGES3L-AARSD1, PTGES3L, RUNDC1, ZNF160, NIPSNAP1, FCSK, BCAP31, R3HDML, SGK3, ZMYND15, RNF19B, RNPEPL1, KCTD9,
SLC16A3, LINGO4, TEX51, YBX3, KIF5B, GCC2, GNGT2, MUC17, NAA10, ARHGAP4, IQGAP3, PLEKHG5, SERPINA9, DPYSL3, CCNP, ENG, CD7, ARID4A, LCE3E, WNT10A, SOX21, MRPL55, GPR20, MCUR1, MMP9,
SEPTIN6, NRN1L, HOXA3, CCDC110, TBC1D4, UBAP2, DOCK10, CETP, LRRC75A, RHOC, E2F6, FARP1, UBXN6, HLCS, CEACAM7, CNN2, HABP4, KAZN, CYP11B2, TNFRSF21, CDIPT, TBC1D3, TBC1D3B, FIRRM, KIF1A,
GMPPA, SFXN4, ZFP82, ARHGAP30, SMOC2, TRIP6, FAM133A, CHCT1, CCDC78, PIP4P2, GUSB, TMEM119, EEF1AKMT4, TIE1, HIGD1A, PDCD6, TAPBPL, PLA2G2C, FKBP10, P3H4, EFR3B, ILDR1, HMCN2, PRSS50, MYL5,
FGR, FBP1, SLC27A3, TMEM79, CPPED1, FBF1, UCHL5, KARS1, MOGAT1, AKAP17A, NLRC3, CHID1, TARP, RNF152, GNRH2, BCAS4, ANKS1B, PRAMEF17, ZNF385C, RHOB, COL1A1, SP3, KRTAP19-2, KRT86, SLC34A3,
C2CD5, MYZAP, LGALS7B, KCNS1, SMPD4, CLDN25, SLC6A2, PLA2G3, VAMP3, IL17REL, NPRL3, LRRN2, ZSWIM9, MATN3, LONRF3, RFX5, BCAT2, ADCY2, SPATA2L, SCN9A, SFMBT1, LPAR2, PPP1R18, NALF1, CTRB2,
TRABD2B, IGFN1, PLXNA1, NEXMIF, LGALS12, COL18A1, CYP4F8, DHRS13, FGF13, ISYNA1, LIN28A, MATN2, PLPP1, CLSTN2, CCER2, TNFRSF6B, MKNK1, MOB3C, PARG, CFDP1, CBX8, PNMA8B, ROM1, DHX57, SLC39A11,
BTBD17, KREMEN2, TRANK1, SH3GL1, CARMIL3, VCAN, TOP2B, BRD9, TRIP13, BRMS1L, CBX2, ZNF469, TMEM238L, SMIM5, ATAD2B, MYB, DCAF1, ZCCHC17, LYNX1-SLURP2, MCRIP2, TRPM5, KCNQ1, B3GNT8, BEND3, ACOX2,
FRRS1L, NWD2, ARSI, UBE3C, UBXN7, FAM20A, SIGLEC9, FBXO42, SZRD1, PACC1, IMPA2, NFE2L3, COL13A1, RGS14, SHISA5, ARL15, CLPSL2, FAM20C, OGFRL1, HIF1A, EVX2, CCDC142, GEMIN5, TWIST2, ITPKB,
CIBAR2, VSTM4, NHERF2, TPPP3, SLC1A7, CRISPLD2, DESI2, CBX1, ADIPOR1, DAGLB, SNX5, DDIT4L, UBXN11, RBMY1J, RBMY1B, RBFA, RIPOR3, PSMA7, STXBP6, LRRC41, VSIG2, KRTAP11-1, MRPS23, DACH1, NCOR2,
CABP7, TRMT61A, MOB2, ACTA1, TMEM97, KCTD11, MCM7, ATL3, AKR7A2, RTL4, WNK4, AMY1C, CCDC92B, AMELY, OTULINL, COX8C, TLE7, NECTIN4, BCORL1, SHISA9, NAALADL1, PPP1R3E, SRCAP, SPO11, WNT7A,
CRYGB, ANGPT2, ARID3A, GAB2, SPARC, RAMP1, RTN4R, NCALD, ZNF556, TEKT2, GPR78, SACK1F, MPC2, FAM193B, U2AF1, MYOM3, SIPA1, SORL1, HSF5, SLC16A11, TUBB4A, SYT12, SETD4, KIRREL3, SLC45A4,
CKLF, TK2, CKLF-CMTM1, ZBTB2, ZBTB7C, SCAF8, FAXC, MMP1, GCN1, CCDC8, IL6ST-DT, RPS15A, XPO1, USHBP1, KRTAP10-4, KLHL3, TMEM185A, PNMA6F, SACK1C, LHFPL3, ACADS, SIN3A, MTA2, KCNK3, RTBDN

Link: https://ncbi.nlm.nih.gov/gene/256051
